Organism: Caenorhabditis elegans
Source: WormEnrichr library GO Biological Process GeneRIF Predicted zscore
Set type: genes predicted for the term from their co-expression with genes already linked to it

Genes (200):
aat-3, afd-1, ajm-1, alg-1, apa-2, arrd-4, atf-6, atg-2, baz-2, bed-2, bet-1, bet-2, C05A9.2, C06B8.7, C16H3.3, C17H11.6, C52B9.8, cam-1, cbp-1, cdh-1, cdh-3, cdh-4, cdh-9, ced-11, ceh-20,
ceh-6, cfz-2, chd-3, chd-7, clec-78, cnt-2, coh-1, crb-1, cst-1, daf-1, daf-19, daf-3, ddr-1, ddr-2, dep-1, dex-1, dgn-1, din-1, dip-2, dlg-1, dpy-21, dpy-22, dpy-27, dsh-1, dys-1,
ebax-1, efn-4, egl-27, egl-30, egl-46, elks-1, epc-1, epg-7, eya-1, F10G8.8, F14B4.1, F20C5.6, F26F12.3, F33G12.6, F39C12.1, F46H5.4, F47G4.4, F52G3.1, F53B3.5, F57G12.1, F59C12.3, fbxc-51, flcn-1, fln-2, fmi-1,
frm-5.1, gei-4, gei-8, gogo-1, grdn-1, hbl-1, hlb-1, hmp-1, hmr-1, hpk-1, hrpr-1, hst-3.2, igcm-1, igcm-3, inx-3, jac-1, jmjd-3.1, K01A2.3, K09F5.6, K10C3.4, kal-1, lam-2, lam-3, ldb-1, let-19,
let-418, let-526, lgl-1, lin-17, lin-59, lin-66, lit-1, lrch-1, lrk-1, lron-11, lrp-2, mab-20, madd-2, magi-1, mec-8, mel-11, mig-10, mig-15, mig-38, miz-1, mtm-5, myrf-2, ncam-1, ncx-3, nhr-25,
nlr-1, nsy-1, osg-1, pbrm-1, pha-4, pis-1, pkn-1, plx-1, plx-2, pop-1, pqn-15, pqn-41, pqn-80, ptp-1, ptp-3, ptrn-1, pxd-1, R03H10.2, R04E5.8, rga-9, rho-1, rig-1, sam-10, sax-3, scd-1,
sdn-1, sec-16A.2, set-16, set-19, shn-1, skr-21, sma-1, sma-9, sor-1, spat-3, spc-1, src-1, sup-26, sup-37, syd-2, syd-9, syg-1, syg-2, T09B4.5, T26C12.3, tag-278, tam-1, ten-1, tln-1, toca-1,
tol-1, ttx-1, ttyh-1, unc-33, unc-40, unc-44, unc-5, unc-6, unc-70, unc-73, unc-84, vab-1, vab-3, vav-1, W03G11.4, W06H8.6, wnk-1, Y39G10AR.11, Y64G10A.7, Y75B8A.6, zag-1, zfp-1, ZK287.1, zoo-1, ztf-6

Gene set: regulation of anatomical structure morphogenesis (GO:0022603)
